Organism: Homo sapiens
Source: Harmonizome dataset GO Biological Process Annotations 2015
Set type: biological process

Genes (7):
PDGFA CDC42 WNT6 BMP4 FOXA1 SMO SHH

Gene set: epithelial-mesenchymal cell signaling
Any process that results in the transfer of information from an epithelial cell to a mesenchymal cell where it is interpreted. (Gene Ontology, GO_0060684)
Link: http://amigo.geneontology.org/amigo/term/GO:0060684
